Compound: PD015757
Species: Homo sapiens
Database: Probes & Drugs

Targets (6):
- APH1A (aph-1A gamma-secretase subunit): cellular pActivity 5.8
- NCSTN (nicastrin): cellular pActivity 5.8
- PSEN2 (presenilin 2): cellular pActivity 5.8
- APH1B (aph-1B gamma-secretase subunit): cellular pActivity 5.8
- PSEN1 (presenilin 1): cellular pActivity 5.8
- PSENEN (presenilin enhancer, gamma-secretase subunit): cellular pActivity 5.8
